Organism: Homo sapiens
Source: Probes & Drugs

Targets (4):
- ADORA1 (adenosine A1 receptor): biochemical pActivity 4.7; cellular pActivity 4.9
- ADORA2A (adenosine A2a receptor): biochemical pActivity 4.58
- ADORA2B (adenosine A2b receptor): biochemical pActivity 4.58
- ADORA3 (adenosine A3 receptor): biochemical pActivity 5.51

Compound: PD179637
